# cytoplasmic translational initiation

Organism: Aspergillus nidulans FGSC A4
Source: Gene Ontology annotations
Aspect: biological process
Evidence codes: IBA biological aspect of ancestor; IEA electronic annotation

The process preceding formation of the peptide bond between the first two amino acids of a protein in the cytoplasm. This includes the formation of a complex of the ribosome, mRNA or circRNA, and an initiation complex that contains the first aminoacyl-tRNA.

Genes annotated directly (1):
- ANIA_00978 (translation initiation factor eIF2B subunit gamma): involved in, IBA

Genes annotated directly: involved in, IEA (15):
AN7540, prt1, tif35, ANIA_00167, ded1, int6, hcr1, ANIA_01344, AN3055, AN5954, nip1, AN1270, tif32, ANIA_10182, ANIA_10459

Genes annotated directly: involved in, IBA; IEA (4):
- tif1 (translation initiation factor tif1)
- ANIA_06864 (translation initiation factor eIF2B subunit delta)
- AN4259
- tif34 (translation initiation factor eIF3 subunit i)

Further genes annotated to more specific terms (8):
- ANIA_02992 (translation initiation factor eIF2 subunit beta)
- ANIA_03156 (translation initiation factor eIF2 subunit alpha)
- ANIA_04470 (translation initiation factor eIF2 subunit gamma)
- ANIA_06067 (translation initiation factor eIF5)
- ANIA_07350 (translation initiation factor 4B)
- ANIA_10139 (putative RNA binding protein Ligatin/Tma64)
- ANIA_10175 (translation machinery-associated protein 20)
- tma22 (putative RNA binding protein Tma22)

Identifier: GO:0002183
Parent terms: is a translational initiation; part of cytoplasmic translation
Child terms with annotated genes: formation of translation preinitiation complex (5); formation of cytoplasmic translation initiation complex (14); translation reinitiation (4); cap-dependent translational initiation (1)
